# PD227806

Organism: Homo sapiens
Source: Probes & Drugs

Targets (8):
- CYP1A2 (cytochrome P450 family 1 subfamily A member 2): biochemical pActivity 5.35
- CYP2C19 (cytochrome P450 family 2 subfamily C member 19): biochemical pActivity 5.9
- CYP2C9 (cytochrome P450 family 2 subfamily C member 9): biochemical pActivity 5.05
- CYP2D6 (cytochrome P450 family 2 subfamily D member 6 (gene/pseudogene)): biochemical pActivity 5.35
- CYP3A4 (cytochrome P450 family 3 subfamily A member 4): biochemical pActivity 5.2
- KMT2A (lysine methyltransferase 2A): biochemical pActivity 4.45
- MAPT (microtubule associated protein tau): biochemical pActivity 4.8
- MEN1 (menin 1): biochemical pActivity 4.45
